Organism: Homo sapiens
Source: Harmonizome dataset COMPARTMENTS Text-mining Protein Localization Evidence Scores
Set type: cellular component
Association: protein-cellular component associations from automated text-mining of biomedical literature
Measurement: association by text-mining

Genes (163):
CDK9 CCNT1 HEXIM1 BRD4 TAT CDK7 NSMF AFF4 CCNT2 LARP7 HEXIM2 CCNK JAG2 GTF2H4 SUPT5H MEPCE ERCC2 ELL2 ELL AFF1 MLLT1 AFF3 TAF7 ZNF512 SUPT4H1
GTF2H1 CDK8 CCNH GTF2H5 GTF2H3 BRD2 SUPT6H DOT1L CDK12 POLR2A BICRA MNAT1 MLLT3 CIITA H3-3A H3-3B KAT2B H3-7 HMGA1 PPP1R10P1 BCL11B MED26 ERCC5 AFF2 CD4
ELL3 PPM1A RNF20 BRDT HSPA4 NSD3 SNW1 TOX3 GTF2B IWS1 H2BC26 H2BC18 H2BC9 H2BC5 H2BC4 H2BC7 H2BC1 ASH1L MDFI H4C14 H4C15 H4C6 H4C2 H4C3 H4C1
H4C8 H4C9 H4C4 H4C5 H4C11 H4C12 H4C13 H4C16 AIRE CDC37 HIC2 BRD3 PRDM14 CAMK1D SETD2 SKP2 GRN RNGTT CDK2 DEFA1B GTF2F1 TEF DEFA1 CSTF1 SSU72
SP3 RUNX1 LMO2 PPM1B NELFA CDK4 SKI FBXO11 RELA TP53 CDK13 RBM23 ILF3 EEF1G PPP1R10 JMJD6 TBP SMYD3 PCF11 MC5R NPM1 PPM1G MYOD1 HNRNPDL KMT5C
WDR82 CBX8 HIPK3 RPS6KA5 HNRNPC HSF1 FOS HTATIP2 APOBEC3C APEX1 BCOR NSD2 KMT2A MED23 NUTM1 PCLAF CCNC GTF2E1 SETD1A ELP3 KLF9 NUP133 RARG PYCR1 SLK
MTA1 MATK JUND POLI NR5A1 IMMT HDAC2 CNTLN RARS1 MCM7 BRCA1 WRNIP1 FOXC2

Gene set: carboxy-terminal domain protein kinase complex
A protein complex that phosphorylates amino acid residues of RNA polymerase II C-terminal domain repeats; phosphorylation occurs mainly on Ser2 and Ser5. (Gene Ontology, GO_0032806)
